Organism: Homo sapiens
Source: ChIP-Atlas target genes
Method: ChIP-seq peaks within 1 kb of the transcription start site, averaged over public experiments; at most 1,000 genes are listed

Genes ranked by mean peak score (47):
- NINJ2 (ninjurin 2)
- PHOX2A (paired like homeobox 2A)
- AGPAT2 (1-acylglycerol-3-phosphate O-acyltransferase 2)
- CCDC166 (coiled-coil domain containing 166)
- TBX20 (T-box transcription factor 20)
- FNDC1 (fibronectin type III domain containing 1)
- INA (internexin neuronal intermediate filament protein alpha)
- NANOS3 (nanos C2HC-type zinc finger 3)
- CMSS1 (cms1 ribosomal small subunit homolog)
- LSM6 (LSM6 homolog, U6 small nuclear RNA and mRNA degradation associated)
- ICE1 (interactor of little elongation complex ELL subunit 1)
- FUT1 (fucosyltransferase 1 (H blood group))
- NANOS1 (nanos C2HC-type zinc finger 1)
- FBXW8 (F-box and WD repeat domain containing 8)
- RIMBP3C (RIMS binding protein 3C)
- RIMBP3B (RIMS binding protein 3B)
- VWA8 (von Willebrand factor A domain containing 8)
- UBE2L3 (ubiquitin conjugating enzyme E2 L3)
- GTF3C4 (general transcription factor IIIC subunit 4)
- DDX31 (DEAD-box helicase 31)
- CACNA2D3 (calcium voltage-gated channel auxiliary subunit alpha2delta 3)
- ZNF74 (zinc finger protein 74)
- MAP3K5 (mitogen-activated protein kinase kinase kinase 5)
- ZNF510 (zinc finger protein 510)
- LRFN2 (leucine rich repeat and fibronectin type III domain containing 2)
- STYK1 (STY kinase 1)
- SMYD2 (SET and MYND domain containing 2)
- TINAGL1 (tubulointerstitial nephritis antigen like 1)
- DGKD (diacylglycerol kinase delta)
- B3GAT2 (beta-1,3-glucuronyltransferase 2)
- C3orf80 (chromosome 3 open reading frame 80)
- ANXA2R (annexin A2 receptor)
- ITGB3 (integrin subunit beta 3)
- PNMA6E (PNMA family member 6E)
- SOX14 (SRY-box transcription factor 14)
- MORC2 (MORC family CW-type zinc finger 2)
- IQCC (IQ motif containing C)
- PGAM2 (phosphoglycerate mutase 2)
- DMRTA2 (DMRT like family A2)
- COX18 (cytochrome c oxidase assembly factor COX18)
- PCDH8 (protocadherin 8)
- TEX19 (testis expressed 19)
- C15orf61 (chromosome 15 open reading frame 61)
- C2CD5 (C2 calcium dependent domain containing 5)
- ZNF543 (zinc finger protein 543)
- TARS3 (threonyl-tRNA synthetase 3)
- EYA1 (EYA transcriptional coactivator and phosphatase 1)

Factor: ZNF417 (zinc finger protein 417)
